Organism: Homo sapiens
Source: Harmonizome dataset COMPARTMENTS Curated Protein Localization Evidence Scores
Set type: cellular component
Association: protein-cellular component associations by integrating evidence from manual literature curation
Measurement: association by literature curation

Genes (34):
- KPTN (kaptin, actin binding protein)
- STRC (stereocilin)
- WHRN (whirlin)
- TSPEAR (thrombospondin type laminin G domain and EAR repeats)
- CEACAM16 (CEA cell adhesion molecule 16, tectorial membrane component)
- TPRN (taperin)
- USH1C (USH1 protein network component harmonin)
- GRXCR1 (glutaredoxin and cysteine rich domain containing 1)
- EPS8 (EGFR pathway substrate 8, signaling adaptor)
- STRCP1 (stereocilin pseudogene 1)
- LOXHD1 (lipoxygenase homology PLAT domains 1)
- DOCK4 (dedicator of cytokinesis 4)
- CDH23 (cadherin related 23)
- USH2A (usherin)
- TWF2 (twinfilin actin binding protein 2)
- PCDH15 (protocadherin related 15)
- MYO7A (myosin VIIA)
- MYO3A (myosin IIIA)
- IDO1 (indoleamine 2,3-dioxygenase 1)
- PROM1 (prominin 1)
- RDX (radixin)
- ESPN (espin)
- FSCN2 (fascin actin-bundling protein 2, retinal)
- IFT88 (intraflagellar transport 88)
- MYO15A (myosin XVA)
- LHFPL5 (LHFPL tetraspan subfamily member 5)
- KNCN (kinocilin)
- MYO3B (myosin IIIB)
- CLIC5 (CLIC family member 5)
- TMC1 (transmembrane channel like 1)
- TMC2 (transmembrane channel like 2)
- MYO1C (myosin IC)
- ATP8B1 (ATPase phospholipid transporting 8B1)
- TRPA1 (transient receptor potential cation channel subfamily A member 1)

Set: stereocilium bundle
An actin-based, cross-linked cellular protrusion on the apical surface of auditory and vestibular hair cells. Stereocilium bundles act as mechanosensory organelles by responding to fluid motion or fluid pressure changes. (Gene Ontology, GO_0032421)
